proteasome-mediated ubiquitin-dependent protein catabolic process
Dictyostelium discoideum, Gene Ontology annotations

The chemical reactions and pathways resulting in the breakdown of a protein or peptide by hydrolysis of its peptide bonds, initiated by the covalent attachment of ubiquitin, and mediated by the proteasome.

Identifier: GO:0043161
Synonyms: proteasomal pathway; proteasomal ubiquitin-dependent protein breakdown; proteasomal ubiquitin-dependent protein catabolic process; proteasomal ubiquitin-dependent protein catabolism; proteasomal ubiquitin-dependent protein degradation
Parent terms: is a ubiquitin-dependent protein catabolic process; is a proteasomal protein catabolic process
Child terms with annotated genes: anaphase-promoting complex-dependent catabolic process (13); SCF-dependent proteasomal ubiquitin-dependent protein catabolic process (10); ubiquitin-dependent protein catabolic process via the N-end rule pathway (8); nuclear protein quality control by the ubiquitin-proteasome system (1); ribosome-associated ubiquitin-dependent protein catabolic process (6)
Aspect: biological process
Evidence codes: IBA biological aspect of ancestor; IEA electronic annotation; IGI genetic interaction; IMP mutant phenotype

Genes annotated directly (10):
- atg12 (autophagy protein 12): involved in, IMP PMID:30669443; IMP PMID:32397394
- atg5 (autophagy protein 5): involved in, IMP PMID:32397394
- atg9 (autophagy protein 9): acts upstream of or within, IGI with tipD PMID:25878144
- culC (cullin C): involved in, IBA; IEA
- DDB_G0293498 (UBX domain-containing protein): involved in, IBA; IEA
- npl4 (nuclear protein localization 4): involved in, IBA; IEA
- psmF1 (proteasome inhibitor PI31 subunit): involved in, IEA
- tipD (autophagy protein 16): involved in, IMP PMID:25878144; IMP PMID:32397394
- ufd1 (ubiquitin fusion degradation protein UFD1 family protein): involved in, IEA
- usp14 (peptidase C19 family protein): involved in, IEA

Genes annotated directly: involved in, IBA (68):
- armc8 (armadillo repeat-containing protein)
- culA (cullin A)
- culB (cullin B)
- culD (hypothetical protein)
- culE (cullin E)
- DDB_G0269022 (hypothetical protein)
- DDB_G0270358 (UAS domain-containing protein)
- DDB_G0270568 (hypothetical protein)
- DDB_G0271726 (hypothetical protein)
- DDB_G0272202 (C2H2-type zinc finger-containing protein)
- DDB_G0272214 (hypothetical protein)
- DDB_G0272975 (hypothetical protein)
- DDB_G0274961 (hypothetical protein)
- DDB_G0275557 (hypothetical protein)
- DDB_G0278501 (hypothetical protein)
- DDB_G0278671 (hypothetical protein)
- DDB_G0279265 (UPF0559 protein)
- DDB_G0279421 (hypothetical protein)
- DDB_G0279425 (hypothetical protein)
- DDB_G0280089 (hypothetical protein)
- DDB_G0282215 (AAA ATPase domain-containing protein)
- DDB_G0282241 (hypothetical protein)
- DDB_G0283017 (hypothetical protein)
- DDB_G0285705 (RING zinc finger-containing protein)
- DDB_G0287221 (armadillo repeat-containing protein)
- DDB_G0287847 (hypothetical protein)
- DDB_G0288313 (hypothetical protein)
- DDB_G0288345 (hypothetical protein)
- DDB_G0288453 (hypothetical protein)
- DDB_G0291003 (hypothetical protein)
- DDB_G0291612 (hypothetical protein)
- DDB_G0292302 (hypothetical protein)
- DDB_G0292428 (hypothetical protein)
- DDB_G0292780 (hypothetical protein)
- ercc8 (DNA excision repair protein 8)
- mip1-1 (MEK1 interacting protein 1)
- mip1-2 (MEK1 interacting protein 1)
- psmA1 (20S proteasome subunit C2)
- psmA2 (20S proteasome subunit alpha-2)
- psmA3 (20S proteasome subunit C8)
- psmA4 (20S proteasome subunit alpha-4)
- psmA6 (20S proteasome subunit alpha-6)
- psmA7 (20S proteasome subunit alpha-7)
- psmB1 (20S proteasome subunit beta-1)
- psmB2 (20S proteasome subunit beta-2)
- psmB4-1 (20S proteasome subunit beta-4)
- psmB4-2 (20S proteasome subunit alpha-4)
- psmB5 (20S proteasome subunit beta-5)
- psmB6 (20S proteasome subunit beta-6)
- psmB7 (20S proteasome subunit beta-7)
- psmC1 (26S protease regulatory subunit 4)
- psmC2 (26S protease regulatory subunit 7)
- psmC3 (26S protease regulatory subunit 6A)
- psmC4 (26S protease regulatory subunit 6B)
- psmC5 (26S protease regulatory subunit 8)
- psmC6 (26S protease regulatory subunit S10B)
- psmD1 (26S proteasome non-ATPase regulatory subunit 1)
- psmD14 (26S proteasome non-ATPase regulatory subunit 14)
- psmD2 (26S proteasome non-ATPase regulatory subunit 2)
- psmD4 (26S proteasome non-ATPase regulatory subunit 4)
- psmD6 (26S proteasome non-ATPase regulatory subunit 6)
- psmD7 (26S proteasome non-ATPase regulatory subunit 7)
- psmD8-1 (26S proteasome non-ATPase regulatory subunit 8)
- psmD8-2 (26S proteasome non-ATPase regulatory subunit 8)
- rad6 (ubiquitin-conjugating enzyme E2)
- repE (UV-damaged DNA binding protein1)
- ube2w (ubiquitin-conjugating enzyme E2W)
- wdr23 (WD40 repeat-containing protein)

Genes annotated directly: involved in, IEA; IBA (5):
rcbA, maea, DDB_G0274829, psmB3, psmA5

Further genes annotated to more specific terms (38):
- DDB_G0287859 (Zinc finger, N-recognin domain-containing protein)
- DDB_G0280895 (START domain-containing protein)
- fpaB-2 (cytosolic glycoprotein FP21)
- cdc26 (subunit of anaphase promoting complex)
- anapc1 (anaphase promoting complex subunit 1)
- rnf160 (RING zinc finger-containing protein)
- DDB_G0289583 (DUF814 family protein)
- DDB_G0284889 (hypothetical protein)
- fpaA (cytosolic glycoprotein FP21)
- DDB_G0276529 (hypothetical protein)
- anapc4 (anaphase promoting complex subunit 4)
- DDB_G0269884 (hypothetical protein)
- DDB_G0268536 (hypothetical protein)
- DDB_G0285177 (hypothetical protein)
- ube2c (ubiquitin-conjugating enzyme E2)
- DDB_G0276047 (hypothetical protein)
- ascc2 (activating signal cointegrator 1 complex subunit)
- DDB_G0292128 (hypothetical protein)
- anapc5 (anaphase promoting complex subunit 5)
- ascc3 (DEAD/DEAH box helicase)
- cdc20 (WD40 repeat-containing protein)
- anapc11 (anaphase promoting complex subunit 11)
- anapc2 (anaphase promoting complex subunit 2)
- DDB_G0288093 (RING zinc finger-containing protein)
- DDB_G0277787 (hypothetical protein)
- anapc6 (TPR repeat-containing protein)
- anapc10 (anaphase promoting complex subunit 10)
- anapc8 (anaphase promoting complex subunit 8)
- rnf10 (RING zinc finger-containing protein)
- DDB_G0287415 (hypothetical protein)
- fpaB-1 (cytosolic glycoprotein FP21)
- anapc3 (anaphase promoting complex subunit 3)
- DDB_G0287799 (RING zinc finger-containing protein)
- DDB_G0283893 (hypothetical protein)
- cdh1 (WD40 repeat-containing protein)
- DDB_G0283475 (hypothetical protein)
- DDB_G0288473 (hypothetical protein)
- DDB_G0290985 (hypothetical protein)
